Organism: Homo sapiens
Source: DisGeNET, all sources
Class: Congenital Abnormality

Score 0.1 to 0.3 (3):
COL2A1 SLC26A2 FGFR3

Score below 0.1, mostly text-mined (68):
- GDF5 (growth differentiation factor 5)
- PTH1R (parathyroid hormone 1 receptor)
- RMRP (RNA component of mitochondrial RNA processing endoribonuclease)
- COMP (cartilage oligomeric matrix protein)
- HSPG2 (heparan sulfate proteoglycan 2)
- PTH (parathyroid hormone)
- BMPR1B (bone morphogenetic protein receptor type 1B)
- MATN3 (matrilin 3)
- PTHLH (parathyroid hormone like hormone)
- CHST3 (carbohydrate sulfotransferase 3)
- ACAN (aggrecan)
- COL10A1 (collagen type X alpha 1 chain)
- COL11A1 (collagen type XI alpha 1 chain)
- CTNNB1 (catenin beta 1)
- SLC26A4 (solute carrier family 26 member 4)
- MMRN1 (multimerin 1)
- LEMD3 (LEM domain containing 3)
- CANT1 (calcium activated nucleotidase 1)
- ARSL (arylsulfatase L)
- ATF4 (activating transcription factor 4)
- BMP3 (bone morphogenetic protein 3)
- CDKN1A (cyclin dependent kinase inhibitor 1A)
- COL9A1 (collagen type IX alpha 1 chain)
- COL9A2 (collagen type IX alpha 2 chain)
- COL9A3 (collagen type IX alpha 3 chain)
- COL11A2 (collagen type XI alpha 2 chain)
- HAPLN1 (hyaluronan and proteoglycan link protein 1)
- DDIT3 (DNA damage inducible transcript 3)
- SLC26A3 (solute carrier family 26 member 3)
- FGF4 (fibroblast growth factor 4)
- GPC3 (glypican 3)
- HSPB1 (heat shock protein family B (small) member 1)
- HSPB2 (heat shock protein family B (small) member 2)
- INPPL1 (inositol polyphosphate phosphatase like 1)
- SMAD4 (SMAD family member 4)
- MATN1 (matrilin 1)
- NPPC (natriuretic peptide C)
- SCN8A (sodium voltage-gated channel alpha subunit 8)
- TRAPPC2 (trafficking protein particle complex subunit 2)
- SLC13A1 (solute carrier family 13 member 1)
- SOAT1 (sterol O-acyltransferase 1)
- STAT1 (signal transducer and activator of transcription 1)
- STAT5A (signal transducer and activator of transcription 5A)
- STAT5B (signal transducer and activator of transcription 5B)
- TNFSF11 (TNF superfamily member 11)
- HSPB3 (heat shock protein family B (small) member 3)
- PAPSS2 (3'-phosphoadenosine 5'-phosphosulfate synthase 2)
- TRIP11 (thyroid hormone receptor interactor 11)
- HDAC6 (histone deacetylase 6)
- TRAPPC2B (trafficking protein particle complex subunit 2B)
- SULF1 (sulfatase 1)
- AMACR (alpha-methylacyl-CoA racemase)
- WWTR1 (WW domain containing transcription regulator 1)
- FGF21 (fibroblast growth factor 21)
- CHST11 (carbohydrate sulfotransferase 11)
- DYM (dymeclin)
- QRICH1 (glutamine rich 1)
- BPNT2 (3'(2'), 5'-bisphosphate nucleotidase 2)
- SMPD3 (sphingomyelin phosphodiesterase 3)
- HHAT (hedgehog acyltransferase)
- CSGALNACT1 (chondroitin sulfate N-acetylgalactosaminyltransferase 1)
- WDR19 (WD repeat domain 19)
- TRPV4 (transient receptor potential cation channel subfamily V member 4)
- CRELD2 (CRELD disulfide isomerase 2)
- EVC2 (EvC ciliary complex subunit 2)
- SLC26A5 (solute carrier family 26 member 5)
- MIR433 (microRNA 433)
- TLX1NB (TLX1 neighbor)

Disease: Chondrodysplasia
UMLS: C0343284
